# anterior/posterior axis specification (GO:0009948)

Organism: Drosophila melanogaster
Source: FlyEnrichr library GO Biological Process 2018
Set type: genes annotated to a Gene Ontology biological process

Genes (69):
- Antp (Antennapedia)
- aPKC (atypical protein kinase C)
- baz (bazooka)
- bcd (bicoid)
- bic (bicaudal)
- cad (caudal)
- cni (cornichon)
- cnk (connector enhancer of ksr)
- CSN5 (COP9 signalosome subunit 5)
- csw (corkscrew)
- Dg (Dystroglycan)
- didum (dilute class unconventional myosin)
- Delta (delta)
- dos (daughter of sevenless)
- dpp (decapentaplegic)
- drk (downstream of receptor kinase)
- Dsor1 (Downstream of raf1)
- Egfr (Epidermal growth factor receptor)
- eve (even skipped)
- exu (exuperantia)
- fs(1)N (female sterile (1) Nasrat)
- grk (gurken)
- gt (giant)
- gus (gustavus)
- hb (hunchback)
- hh (hedgehog)
- hkb (huckebein)
- Hsp83 (Heat shock protein 83)
- IKKepsilon (I-kappaB kinase epsilon)
- ksr (kinase suppressor of ras)
- l(2)gl (lethal (2) giant larvae)
- lic (licorne)
- mael (maelstrom)
- MED31 (Mediator complex subunit 31)
- mira (miranda)
- Moe (Moesin)
- mus301 (mutagen-sensitive 301)
- N (Notch)
- nanos (nanos)
- orb (oo18 RNA-binding protein)
- osk (oskar)
- par-1 (par-1)
- pk (prickle)
- Pka-C1 (Protein kinase, cAMP-dependent, catalytic subunit 1)
- psq (pipsqueak)
- pum (pumilio)
- Ras85D (Ras oncogene at 85D)
- RasGAP1 (Ras GTPase activating protein 1)
- rump (rumpelstiltskin)
- sev (sevenless)
- shg (shotgun)
- slp1 (sloppy paired 1)
- Sos (Son of sevenless)
- spn-A (spindle A)
- spn-B (spindle B)
- spn-D (spindle D)
- spn-E (spindle E)
- spn-F (spn-F)
- sqd (squid)
- Sry-delta (Serendipity delta)
- stau (staufen)
- sty (sprouty)
- swa (swallow)
- tll (tailless)
- tor (torso)
- trk (trunk)
- tsl (torso-like)
- tsu (tsunagi)
- vas (vasa)
